# regulation of neuromuscular junction development

Organism: Homo sapiens
Source: Harmonizome dataset GO Biological Process Annotations 2025
Set type: biological process
Association: gene-biological process associations from curated gene annotations
Measurement: association by literature curation

Genes (8):
DCTN1, LIN7A, LIN7B, LIN7C, MUSK, MYCBP2, PDZD11, SLC18A3

Link: http://amigo.geneontology.org/amigo/term/GO:1904396
